# Isl1 (ISL1 transcription factor, LIM/homeodomain)

Organism: Mus musculus
Source: UniBind robust binding sites
Method: ChIP-seq peaks with a well-placed motif match, within 1000 bases of a transcription start site; from most of the collection's experiments

Genes with a site, most supported first (767):
Slc25a25 Gm13684 Gm45360 ENSMUSG00000111820 Gm47113 ENSMUSG00000101179 ENSMUSG00000046463 Marcks Gm5779 1700042O10Rik Gm11585 Fzd2 Gm40418 Gm26709 Gm47157 Gm15812 Il17rd Gm37257 Gm8417 ENSMUSG00000097493 Gm49497 Tagln3 Lix1 Zfp946 Gm50244
Ticam1 ENSMUSG00000090168 Pkdcc Mta3 Gm54542 Bambi Nol4 Pcdhgc4 Minar2 A330094K24Rik Gm50406 Plcb3 Prkg1 Frmd4a Gm13415 ENSMUSG00000084908 ENSMUSG00000084794 BB218582 Ano3 C230057A21Rik Gm43445 Ankrd6 2610028E06Rik Gm20052 C130050O18Rik
Rpl32 Snora7a Zfp524 Fiz1 Gm44973 Gm45486 Gm45168 Gm45718 Lmo1 ENSMUSG00000085049 Tead1 Dusp4 B430010I23Rik Pdlim3 Zfp869 Gm45332 ENSMUSG00000109997 ENSMUSG00000094893 Gm47887 B930092H01Rik Syncrip Slc9a9 ENSMUSG00000104167 Fbxl2 Gm16041
St18 Sulf1 Eya1 Ogfrl1 Gm10222 Gm28439 Gm28438 Gm28437 Ptp4a1 Gm37067 Gm8022 Nck2 Gm38090 Hecw2 4930444A19Rik Gm11587 ENSMUSG00000086009 Cmklr2 Gm28112 ENSMUSG00000094655 D530049I02Rik Gm28387 ENSMUSG00000104423 Kcnj13 Spp2
Panct2 Gin1 Ppip5k2 Clasp1 Optc Gm15851 Gm38140 Gm29188 Acbd6 Gm37638 Fmo1 Fmo6 Rxrg Cfap126 Ackr1 Zbtb18 Cnih4 ENSMUSG00000094807 1700023G09Rik Ush2a Kcnk2 Ppp2r5a ENSMUSG00000102246 ENSMUSG00000103776 Myct1
Gm10945 Gm24343 Gm48844 Abracl Pde7b Arg1 ENSMUSG00000112758 Traf3ip2 Gm16364 Cd24a ENSMUSG00000111377 Lin28b Rfx6 Pkib Gm47594 Gm47919 Gm31763 Reep3 Arid5b Mrln Pcdh15 Gm46234 Gm35721 Tmem259 ENSMUSG00000095615
Gm32468 Lta4h Tmcc3 ENSMUSG00000112480 Gm48851 Os9 Baz2a Rbms2 Sfi1 Gm12735 Pik3ip1 Fignl1 Sptbn1 Acyp2 Asb3 Erlec1 Or2y1e Or2t43 ENSMUSG00000084020 Gm10428 Gm23194 Dnah2 Sat2 Gm22927 Rph3al
Crlf3 Cdk5r1 Bcas3os2 Spag9 Hoxb2 Scrn2 A830036E02Rik 2410004I01Rik Axin2 Wipi1 ENSMUSG00000086306 ENSMUSG00000043993 Dnajc27 Gm31938 Wdcp ENSMUSG00000042976 Ttc32 Gm20208 Gm47506 Crppa Prkd1 Gm47454 Gm48653 Fos Lrrc74a
Cipc Gm47686 Gm18749 Gm47196 Gm19951 Efcab11 Tdp1 Dglucy Cpsf2 Ndufb1 Otub2 Wdr25 Rcor1 ENSMUSG00000113575 Akr1c13 ENSMUSG00000053499 Gm46401 Gm48356 Slc17a4 Nrsn1 Txndc5 ENSMUSG00000114638 Hivep1 ENSMUSG00000113492 Jarid2
Gm47448 Gm34991 ENSMUSG00000113329 ENSMUSG00000114208 Gm34354 Aopep ENSMUSG00000114639 Adgrv1 Gm18265 Vcan Gm36991 Gm48730 F2rl2 ENSMUSG00000114425 Rps18-ps4 ENSMUSG00000097828 Plk2 Gm15322 Emb Gm17509 Gm26349 Zbtb35 Gm48438 Slc4a7 Hesx1
Arhgef3 Gm49616 Prkcd Drgx Cdhr1 ENSMUSG00000089901 ENSMUSG00000086124 4930538L07Rik Rpl19-ps3 Eef1akmt1 1700039M10Rik Amer2 Sacs Gucy1b2 Fam167a Mir124a-1 1700120O09Rik ENSMUSG00000114396 Egr3 4930434J06Rik Cysltr2 ENSMUSG00000092272 Gm48998 ENSMUSG00000115455 4930529K09Rik
Pou4f1 ENSMUSG00000082738 Cdh12 Osr2 ENSMUSG00000080408 Tmem74 Has2 Has2os Lratd2 Gm25628 Mir1942 Cby1 Fam227a Fbln1 Miox Muc19 Cntn1 Zcrb1 ENSMUSG00000092978 Tuba1b 4930578M01Rik AU021063 Gm49499 Gm4544 Smug1
Gspt1 Mir1945 ENSMUSG00000116520 Mrtfb Ypel1 ENSMUSG00000084511 ENSMUSG00000116570 ENSMUSG00000116793 Muc20 Kalrn 1600019K03Rik Popdc2 Gm25986 Gm49629 Gm49659 Gm49658 4930578N18Rik Gm37466 Gm32624 Eva1c Gm49613 Il10rb Rcan1 1700029J03Rik Gm9242
3300005D01Rik Ergic1 Dusp1 ENSMUSG00000117575 ENSMUSG00000117962 Zfp952 ENSMUSG00000106106 ENSMUSG00000118642 1600014C23Rik F630040K05Rik Tfeb ENSMUSG00000102973 ENSMUSG00000102212 Dreh Epb41l3 ENSMUSG00000097282 ENSMUSG00000117422 Gm50056 ENSMUSG00000088996 Dsc2 ENSMUSG00000089529 Cystm1 Kctd16 Mcc A930012L18Rik
Dmxl1 Gm19466 9330117O12Rik Gm50366 Zfp608 Gm4221 ENSMUSG00000104521 ENSMUSG00000118153 Lmnb1 Gm50237 Pcyox1l Gm50354 Gm50353 ENSMUSG00000118017 Mir6356 Tcf4 ENSMUSG00000117984 Sall3 Gm27239 Gm50424 Zfp516 Gm45871 Snx15 Plaat3 Bscl2
Tut1 Osbp Tmc1 C330002G04Rik Ptar1 Tjp2 Brd10 Gm50373 Rpl31-ps20 Stambpl1 Kif20b Tnks2 Hhex Pde6c ENSMUSG00000047509 Mir6405 Fbxw4 ENSMUSG00000092966 Itprip Gm50394 Pdcd4 Gm50271 Gm29261 Sephs1 Plxdc2
ENSMUSG00000081139 Armc3 Pdss1 ENSMUSG00000069136 Ccdc183 Egfl7 F730016J06Rik Asb6 ENSMUSG00000085087 C230014O12Rik Gm44443 Zeb2 Galnt5 Gm13572 Gm13593 Ccdc141 Zfp385b Neurod1 Frzb Calcrl ENSMUSG00000085135 Or5aq7 ENSMUSG00000081834 ENSMUSG00000086980 Gm10801
Gm10800 Pax6 Gm29053 Lgr4 Scg5 ENSMUSG00000086462 Inafm2 Trp53bp1 Ctdspl2 5330413P13Rik Lrrn4 ENSMUSG00000082849 Gm38221 Gm14216 a ENSMUSG00000087445 Wfdc16 Zfp335 Zfp335os Sall4 Bhlhe22 Tbl1xr1 Gm43672 ENSMUSG00000104295 Gm37834
Gm38128 Nhlrc3 Proser1 Dclk1 Gm26671 P2ry12 Schip1 Gm37685 Gm43326 Gm37876 Gm15417 Tdrkh ENSMUSG00000097515 Gm42463 BC021767 Ensa Acp6 Nhlh2 Nr1h5 Gm6522 Dennd2d 2010016I18Rik Gm12524 Mybphl 1700061I17Rik
ENSMUSG00000097311 Bcar3 Gm43009 Ank2 Mcub Ostc ENSMUSG00000097031 Bdh2 Gm42822 ENSMUSG00000106057 Prkacb ENSMUSG00000106515 Gm42949 Dnajb4 Rpl29-ps1 Chd7 Runx1t1 Gm11837 ENSMUSG00000087142 ENSMUSG00000092675 Hint2 ENSMUSG00000087077 Ptpn3 ENSMUSG00000086470 Snx30
ENSMUSG00000081053 ENSMUSG00000081755 Slc31a2 Gm5287 Gm25769 Kdm4c Gm26968 Adamtsl1 ENSMUSG00000085710 Patj Atg4c Pde4b Cimap2 Gm12746 Gm12899 Ttc39a Ttc39aos1 ENSMUSG00000088845 Urod Hectd3 ENSMUSG00000095676 1700021L23Rik 4933407E24Rik Lsm10 Zmym4
Gjb3 Arid1a Pla2g2d 4933427I22Rik Rcc2 Dnajc16 Dhrs3 ENSMUSG00000082599 Rpl22 Mxra8 Mxra8os Acap3 Pusl1 Gnat3 Prkag2os2 Khk Slbp ENSMUSG00000106834 Tbc1d14 Gm43806 Gm42555 Gm43506 Lgi2 Rbpj Gm42635
Phox2b Gm17906 Pdgfra Gm43102 Exoc1l ENSMUSG00000072852 Csn3 Rufy3 1700063O14Rik Gm2861 ENSMUSG00000089809 Gm43333 Btbd8 Gm42778 Tmem119 ENSMUSG00000107256 Srrm4os Gm42853 Med13l Ddx54 Rita1 Rasal1 Gm15749 Gm38102 Gm42496
Mospd3 ENSMUSG00000105408 Zkscan1 Gm43556 Gm43037 Tnrc18 Usp12 ENSMUSG00000104845 Fry ENSMUSG00000106692 ENSMUSG00000097321 Gm37883 Gmfg-ps Asb4 St7 Gm42852 ENSMUSG00000086542 Mir29b-1 Mir29a Gm27019 Gm14532 Akr1b1 Prss1 2010310C07Rik Gm17472
Rny3 Cycs 5430402O13Rik Hoxa2 Hoxaas2 Creb5 ENSMUSG00000108060 Chn2 ENSMUSG00000047905 Igkv9-124 Igkv9-123 Rmnd5a Mat2a Zfp422 Gm44154 ENSMUSG00000104222 ENSMUSG00000107933 Aicda Lrrc23 ENSMUSG00000055818 Gapdh Vwf Gm43636 BC064078 Lmo3
Iapp Gm43909 Gm44863 ENSMUSG00000065893 Fbxo46 Plaur Dyrk1b Capns1 Gm45094 Gm25499 Gm38584 6030442E23Rik Gm44688 Gm37620 Alpk3 Platr32 Tlnrd1 Zfand6 Gm45188 Gm45591 Or51s1 Or52d1 Apbb1 Or2ag1b ENSMUSG00000110207
ENSMUSG00000088671 Acsm3 E130201H02Rik Igsf6 Dctn5 Palb2 Nfatc2ip Maz Ctbp2 ENSMUSG00000050066 ENSMUSG00000109598 Ptpre Gm6471 Shank2 Gm31135 ENSMUSG00000109582 Angpt2 Ckap2 ENSMUSG00000110417 ENSMUSG00000109603 Chrna6 Smim18 ENSMUSG00000110130 Lonrf1 G630064G18Rik
Triml2 Lrp2bp Gm45577 Gm45634 Gm45650 Clcn3 Spock3 Gm15716 Gipc1 Adgrl1 Trmt1 Nacc1 Gcdh Mylk3 Siah1a ENSMUSG00000074178 Gm27168 Nup93 Herpud1 4933406B17Rik Gm45888 4933408N05Rik Gse1 Gm10722 Gm11168
Gm10720 Gm10719 Gm10718 Gm10717 Gm17535 Gm10715 Mir101c ENSMUSG00000098373 E130101E03Rik Gm48801 Gm8106 Gm7244 Gm39317 Gm35177 ENSMUSG00000111504 Gm16096 H2ax ENSMUSG00000105072 Gm48853 Gm31816 ENSMUSG00000111570 Htr3b Pou2af1 Mir5710 Arid3b
ENSMUSG00000111169 Gm34105 Tle3 ENSMUSG00000074256 Ccnb2 Tcf12 Gm37137 Prtg Bmp5 5730403I07Rik Gm48387 Tpbg Rbp2 ENSMUSG00000111258 Pccb Gm37314 Mir6236 Ccdc12 Gm42470 Ccrl2 Mir128-2 Clasp2 Cmc1 Gm17399 Scn10a
ENSMUSG00000110751 Ano10 Gm47126 Kcnd1 Porcn Uxt A230072C01Rik Mcts1 Arhgap36 Mcf2 F8 Fundc2 Gm24061 Armcx2 Tceal8 ENSMUSG00000087961 Gm24687
